Organism: Homo sapiens
Source: Enrichr library IDG Drug Targets 2022
Set type: protein targets of a drug or compound
Resource: https://drugcentral.org/

Genes (19):
- GABRA3 (gamma-aminobutyric acid type A receptor subunit alpha3)
- GABRD (gamma-aminobutyric acid type A receptor subunit delta)
- GABRG3 (gamma-aminobutyric acid type A receptor subunit gamma3)
- RCE1 (Ras converting CAAX endopeptidase 1)
- GABRA6 (gamma-aminobutyric acid type A receptor subunit alpha6)
- GABRB2 (gamma-aminobutyric acid type A receptor subunit beta2)
- ABCB1 (ATP binding cassette subfamily B member 1)
- GABRA4 (gamma-aminobutyric acid type A receptor subunit alpha4)
- GABRG2 (gamma-aminobutyric acid type A receptor subunit gamma2)
- GABRQ (gamma-aminobutyric acid type A receptor subunit theta)
- GABRB1 (gamma-aminobutyric acid type A receptor subunit beta1)
- GABRE (gamma-aminobutyric acid type A receptor subunit epsilon)
- GABRP (gamma-aminobutyric acid type A receptor subunit pi)
- GABRB3 (gamma-aminobutyric acid type A receptor subunit beta3)
- GABRG1 (gamma-aminobutyric acid type A receptor subunit gamma1)
- GABRA2 (gamma-aminobutyric acid type A receptor subunit alpha2)
- TSPO (translocator protein)
- GABRA5 (gamma-aminobutyric acid type A receptor subunit alpha5)
- GABRA1 (gamma-aminobutyric acid type A receptor subunit alpha1)

Set: Zolpidem
